Melanomas of skin, dx or hx
Homo sapiens, Enrichr library PheWeb 2019

Set type: genes mapped to variants associated with a trait
Resource: http://pheweb.sph.umich.edu/

Genes (66):
STK3, IGHV3-53, UQCC1, CENPBD1P, EIPR1, CPNE7, ZNF35, IGHV5-51, ST6GALNAC2, ZNF407, EXOC2, DPEP1, MTAP, MC1R, GRM7, DEF8, ZNF276, SUMF1, OR4M2, DRC4, RP11-145E5.5, TRPC4AP, FHIT, CDK10, TYR,
ANKRD11, EHMT1, MARCHF4, SAMD5, CHMP1A, DPP10, ZNF365, ASIP, SPATA2L, IGHV3-49, PECR, IRF4, UXS1, VPS9D1, CLPTM1L, PRDM7, PLEKHA7, XRCC5, RALY, MCF2L, CDH15, SPRED1, ENSG00000198211, DTWD2, NOX4,
EDEM2, DBNDD1, MMP24, SPIRE2, NLRP5, SPATA33, GRM5, MYH7B, CYBRD1, NCOA6, CHMP4B, PIGU, PAQR3, LSAMP, IGHV3-48, FANCA
